Disease: dilated cardiomyopathy 1Y
Species: Caenorhabditis elegans
Database: Alliance of Genome Resources disease annotations
Description: A dilated cardiomyopathy that has material basis in mutation in the TPM1 gene on chromosome 15q22.1.
Identifier: DOID:0110457
Synonyms: CMD1Y
Parent terms: is a autosomal dominant disease; is a dilated cardiomyopathy
Evidence codes: IEA electronic annotation

Associated genes (1):
- lev-11 (Levamisole resistant protein 11;Tropomyosin;Tropomyosin isoforms a/b/d/f;Tropomyosin isoforms c/e): implicated via orthology, IEA based on TPM1 (Hsa), Tpm1 (Mmu)
